MEOX1 (mesenchyme homeobox 1)
Homo sapiens, ChEA3 tissue library, fibroblast

Content: genes co-expressed with the factor in samples of this tissue

Co-expressed genes (300):
KISS1R, KRT17P1, EPOP, CCL11, CCL17, TRAF1, CDH5, EGLN3, CCL1, BCL6B, KRT17P6, TMEM139, NFKB2, IGFL1, PDE3A, GIMAP1-GIMAP5, PI3, CD93, XCL2, BHLHE40, CPS1, ALPP, MAOB, EGR4, PLVAP,
MAGEA1, SERPINA9, PDE2A, PECAM1, ALPI, PRSS21, CRCT1, ADGRF5, C17orf58, LPL, ECEL1, PRSS56, CT45A1, CT83, BACE2, FOLR1, RP11-341D18.5, GRAP, SLC25A24P1, GLP2R, CT45A6, CT45A5, RASIP1, SAGE1, PTPRE,
GAGE12J, CXCL1, IL1A, GH1, GAGE2E, IL6, CT45A3, GAGE12H, VWF, TRGC2, TNN, C1QTNF1, CTC-295J13.3, CCL26, RP11-546B8.6, CCL2, SH2D2A, DSG1, ACTL8, KLRC2, KCNQ1, LINC03040, GIPC3, FCER1G, APLN,
S100P, VWFP1, CT45A10, TRGC1, COL6A5, KLRC3, AC016717.1, LGI2, WFDC5, ADAMTS15, GAGE2A, TRAJ17, RP11-466P24.5, CDCP1, CSTP1, RP11-752P2.2, MTARC1, BMP5, XCL1, CISH, DUSP9, PAPPA, CYP7B1, RASD1, PLA2G2F,
NBPF6, MBNL3, BHLHE41, COL5A3, CCKAR, NOS2, C11orf86, CLSTN3, CHST15, PDGFB, RHOV, XAGE2, GIMAP8, IER3, MRGPRD, LONRF3, PFKFB3, COL22A1, ENPEP, RNF19B, PIM1, NFATC2, GDA, PATL1, SPRR1B,
CHST13, NOTCH2P1, EFNA1, RP5-892F13.2, MYH13, IGHV1OR15-4, RP11-361C13.1, ZPR1, RP1-57E3.1, RELB, CXCL6, XK, MYCT1, CNTNAP4, SPRR2D, RP11-583F24.5, SLC12A3, VEGFA, VAV2, NCR3LG1, MYC, SCT, GIMAP6, CYP4F34P, OR10G3,
LCP1, BIRC3, GPR156, RP11-147B8.1, OR5BE1P, OTUD4, ADAMTS12, MFSD12, MISP, MAGEA6, NUP188, PIK3C2B, PALM2AKAP2, FMNL3, WNT10B, ABLIM1, AEBP1, SELP, AHCYL1, PAX7, TNIP1, KCNB2, HIVEP1, CH507-42P11.8, ZSWIM4,
CSRNP1, PTPRB, C11orf96, MSLN, STAT5A, FGD3, FAM111B, WWC1, C3, ASS1, ATP6V1G1P6, HOXC12, IL1B, HSPD1P10, ERRFI1, HPD, SLC27A2, OAS2, SLC7A5, RP11-483E23.4, JUNB, NSUN2, TNC, HSPA7, BMAL2,
PDLIM3, CH17-224D4.1, ZNF831, CSF3, MLLT6, NFYAP1, NUP214, KLK6, RBM17P2, ZFYVE9P2, HDGF, RP11-129I12.3, DCLK3, AQP3, SIK1, BMX, IFI44L, TRAF3, ITGAV, SPEN, SOX18, SLC7A2, MTRNR2L10, F13A1, EGR3,
FAM90A10, ZFHX3, ATF3, TSPAN7, BST2, ISM1, TGFB3, PMEPA1, ODF1, LRRC38, KRT6C, NFKB1, PARP14, IMMP1LP2, ST3GAL1, OLR1, MTND4LP11, SINHCAFP3, ALG1L5P, OAS3, PTPRJ, FNDC1, TYMP, BPIFA2, KRT1,
SAMSN1, RP11-359P18.6, ROBO4, GOLM1, KLRC4-KLRK1, SLC39A14, AFF1, IFI27, GPR183, FHL5, HEYL, JUND, BMP8B, EEF1A1P32, RTN4RL2, KRT8P8, POSTN, SCARB1, BGN, QSOX2, NOP56P1, SEC16A, CD74, NR4A3, COL4A4,
FOSL2, VCAN, IL17RB, GLIS3, RHCG, TRAJ61, DACT2, KCTD11, CIMIP2C, PLEKHG1, OLFML2B, HS6ST2, ATP1A1, WNT1, MAP2K1, CCL3, VWA1, FOXS1, CHSY1, ITGB3, SH2D3C, NOLC1, APBB2, REPS2, TNS1
